# TRAPPC2L

Organism: Homo sapiens
Source: miEAA, NPInter mature

microRNAs (3):
hsa-miR-143-3p, hsa-miR-4770, hsa-miR-6088
